AMPylase activity
Drosophila melanogaster, Gene Ontology annotations

Catalysis of the reaction: ATP + protein = diphosphate + adenylyl-protein; mediates the addition of an adenylyl (adenosine 5'-monophosphate; AMP group) to L-serine, L-threonine, and L-tyrosine residues in target proteins.

Identifier: GO:0070733
Synonyms: adenosine monophosphate-protein transferase activity
Parent terms: is a adenylyltransferase activity
Aspect: molecular function
Evidence codes: IDA direct assay; IEA electronic annotation; ISS sequence or structural similarity

Genes annotated directly (1):
- Fic (Fic domain-containing protein): enables, IDA PMID:19503829; IDA PMID:25395623; IDA PMID:29089387; IEA; 1 more
